Organism: Homo sapiens
Source: miEAA, NPInter mature

microRNAs (1):
hsa-miR-485-3p

microRNA set: BACE1-AS
